Organism: Rattus norvegicus
Source: miEAA, GO Annotations indirect mature

microRNAs (18):
rno-let-7d-5p rno-miR-1-3p rno-miR-100-5p rno-miR-140-3p rno-miR-145-5p rno-miR-181a-5p rno-miR-214-3p rno-miR-221-3p rno-miR-221-5p rno-miR-222-3p rno-miR-223-3p rno-miR-27a-3p rno-miR-29b-3p rno-miR-30a-3p rno-miR-34a-5p rno-miR-383-5p rno-miR-99a-5p rno-miR-99b-5p

microRNA set: sensory perception of sound (GO:0007605)
